renal sodium ion transport
Mus musculus, Gene Ontology annotations

The directed movement of sodium ions (Na+) by the renal system.

Identifier: GO:0003096
Parent terms: is a renal system process; is a sodium ion transport
Child terms with annotated genes: renal sodium ion absorption (19)
Aspect: biological process
Evidence codes: IDA direct assay; IMP mutant phenotype

Genes annotated directly (3):
- Nherf1 (NHERF family PDZ scaffold protein 1): acts upstream of or within, IMP (occurs in epithelial cell of proximal tubule; occurs in renal tubule) PMID:12586353
- Wnk4 (WNK lysine deficient protein kinase 4): involved in, IDA PMID:14608358
- Atp6v1b1 (ATPase, H+ transporting, lysosomal V1 subunit B1): acts upstream of or within, IMP PMID:24051376

Further genes annotated to more specific terms (18):
Agt, Cul3, Edn1, Ednra, Ednrb, Guca2b, Kcnj1, Kcnq1, Klhl3, Maged2, Oxsr1, Ppp3ca, Prkca, Slc12a1, Slc12a3, Stk39, Umod, Wnk3
